Organism: Homo sapiens
Source: DisGeNET, all sources
Class: Disease or Syndrome

Score 0.3 or more (1):
- ADORA2A (adenosine A2a receptor)

Score below 0.1, mostly text-mined (7):
SCN1A, SCN2A, CPT2, HNRNPU, IFNA1, IFNA13, IL6

Disease: Acute encephalopathy with biphasic seizures and late reduced diffusion
UMLS: C4707658
